abnormal awl hair morphology
Rattus norvegicus, Rat Genome Database, Mammalian Phenotype annotations

any structural anomaly of truncal hairs that are straight, but are shorter than guard hairs, and contain two or more air cells in the medulla

Identifier: MP:0000400
Parent terms: is a abnormal coat/ hair morphology

Genes whose perturbation gives this phenotype (1):
- Edaradd (EDAR associated via death domain): PMID:22013926
